Kif1c
Mus musculus, miEAA, miRTarBase mature

microRNAs (11):
- mmu-miR-181a-5p
- mmu-miR-290a-5p
- mmu-miR-292a-5p
- mmu-miR-5101
- mmu-miR-129-2-3p
- mmu-miR-1896
- mmu-miR-129-5p
- mmu-miR-129-1-3p
- mmu-miR-1192
- mmu-miR-325-3p
- mmu-miR-495-3p
